# KLF11 (KLF transcription factor 11)

Organism: Homo sapiens
Source: ChEA3 tissue library, breast
Content: genes co-expressed with the factor in samples of this tissue

Co-expressed genes (300):
CD302, FOXJ2, CD36, RNF38, KLF4, CD93, NCOA1, SNRK, EIF4EBP2, KCTD12, VEGFD, BICRAL, PECAM1, RHOU, TEK, LDB2, F8, EIF4E3, LMO2, PELI1, CYYR1, SASH1, KLF3, GIMAP6, CYRIA,
SLIT3, KLF9, ANGPTL2, MPEG1, TCN2, CDH5, IGSF10, CD34, NFIL3, AVPR1A, GAS7, EPAS1, ECM2, ADGRL4, STX11, ADAMTS5, PLPP3, MEOX1, GNG2, CLEC14A, MTURN, SCARA5, PDZRN3, APOLD1, GIMAP8,
RP5-1052I5.2, DENND5A, SEC14L1, AIF1, EFCAB14, TGFBR3, RBP7, EBF1, CFD, AQP1, FOXN3, ATF7, MFAP4, PTPRB, CD300LG, ZFP36, SEMA3G, PER3, MBNL2, DPT, TXNIP, FXYD1, IRAK3, DOCK11, S1PR1,
GLIPR2, CTSS, FMO2, RGL1, PLSCR4, PDE2A, CLEC3B, CXCL12, TBX15, TAB2, LMOD1, LPL, SPARCL1, DPYSL2, ITGA9, VWF, THEMIS2, GSN, AGO4, FOXJ3, UBE2J1, CREB5, KDR, TNN, SERPING1,
WASF2, ZBTB21, HLF, ITIH5, SVEP1, MEOX2, PLAC9, SOCS3, SPTBN1, MXD1, SCN4B, ANGPTL1, TEF, FXYD6, LYVE1, C19orf38, DDR2, FOXO3, PCOLCE2, CLDN5, BTNL9, PLPP1, HSPB2-C11orf52, MGLL, CCL14,
ALDH1A2, CRHBP, SORBS1, HSPA12B, KLF10, TNS1, EBF2, AC006946.12, CPVL, RGCC, COL6A6, COL15A1, LHFPL6, VSIR, FOXN2, CA4, CPED1, IRF2BP2, GPIHBP1, MEF2A, RP11-571F15.2, GDF10, SERTAD2, SNX18, LRRC32,
ENPEP, PDGFD, NEURL1B, FGR, TSPAN18, LONRF1, FBLN2, CACHD1, PEAR1, CELF2, LILRB2, DIPK2B, LATS2, RNASE6, RP11-272L13.4, ADPRH, SERINC1, MTRNR2L6, EDNRB, HSPB6, RP1-229K20.5, EMCN, SNN, FOLR2, GPRC5B,
BCL2A1, TCF15, LILRA1, KCTD9P1, MTMR3, RASIP1, A2M, HIPK3, AOC3, C1orf198, GJA4, PJA2, DCN, GIMAP1-GIMAP5, ADGRA2, MYCT1, FCN1, TCF7L2, RASSF2, CHRDL1, MTMR10, MEF2C, ZCCHC24, PRMT2IP, RP11-925D8.3,
RHOQ, ZEB2, MYOM1, ATF2, MTND3P12, CCDC3, CYBB, MYADM, ARHGEF15, NRROS, TREM1, CCNI, SIRPB1, EPS15, JAM2, P2RY13, PLEKHO2, MTCO3P23, TNXB, ANO6, ANK2, GPX3, PALMD, ADRA2A, NPR1,
DIAPH2, C1R, KLF2, ARNT, ZNF521, CPXM2, FILIP1L, AQP9, CTSO, PDK4, ARHGAP21, EPB41L2, PTPN12, P2RY14, ECSCR, STX12, OGN, ARHGEF6, THBS4, LILRB3, TYROBP, ARRDC3, AL513122.2, SMARCA2, ARHGAP31,
DEPP1, THBD, LIFR, C9orf72, FLI1, STON1, HCAR3, RFLNB, NID1, RAMP2, JCAD, CCDC69, PCDH18, PPP1R12B, MTND5P32, PILRA, DAAM2, PNMA8B, TMEM37, RCAN2, GLT1D1, CEACAM4, PLVAP, LYZ, CRTC3,
CLEC4A, ZNF25, CRYAB, CDKN2D, TGOLN2, CNRIP1, CD14, ACVRL1, LRRC25, FZD4, SH3GLB1, SYNPO, RNF130, MPDZ, ACVR1C, SCN4A, SPRY1, USF3, PRKAR2B, DNAJC19P5, C3AR1, CHL1, PELI2, CIDEC, RP11-330C7.3
